Organism: Homo sapiens
Source: ChEA3 tissue library, hematopoietic
Content: genes co-expressed with the factor in samples of this tissue

Co-expressed genes (300):
KRTAP23-1, OR5AC1, RP11-154D9.1, LRRC30, RP1-172I22.1, ACE3P, OR1P1, OR4A19P, RP11-521P1.1, SLC20A1P2, OR5B12, OR10H4, CTD-2151A2.2, RP11-96J15.1, RP11-460B17.1, KRTAP11-1, ANP32BP2, LY6D, RP11-417J1.3, RP11-228G3.1, OR5H3P, OR2E1P, GALNS, CTD-2183H9.7, PRSS3P5,
OR4A8, RBMY2NP, RP11-84O12.3, KRTAP24-1, RP11-19P22.2, SDHCP1, RP5-1055C14.6, RP13-644M16.3, SPINK14, RNF138P2, OR51B8P, MYOD1, AC011999.1, RP11-509P12.1, H3-4, CTD-2007F2.1, CTD-2515C13.1, OR5AZ1P, RP11-541M12.3, RP11-221H10.1, TRIM60P13, RP11-206P5.2, OR10Q1, KRTAP12-1, RP11-573C10.1,
HNRNPRP2, XXBAC-B476C20.11, CTD-2049O17.1, HSPA8P13, CTD-2522B17.8, OR51H2P, OR4Q1P, POM121L3P, RP5-1115A15.2, MTND1P35, KRT8P6, PRAMEF5, PHKG1P2, STRA8, ASCL5, CTXN2, HNRNPKP5, RP11-440D17.5, SPATA31E1, FAM8A4P, ARHGAP42P3, OR8B4, OR4K5, SYPL2, FRG2JP,
SPATA3, CCDC141, MTND4P21, OR51S1, MTCYBP28, CTD-2309H9.4, PCP4L1, SLC29A4P1, ASB15, SYT14, PNLIPRP3, PRAMEF15, MRPS18BP1, RARRES2P6, RP11-87O11.1, AC009091.1, HMGN1P6, FRG2IP, RP11-375A20.1, AF003529.2, FABP5P14, RPL29P14, IGHV3-54, SEM1P1, AC134915.1,
MTCYBP7, RP3-340B19.5, RP13-147D17.1, VENTXP5, RP4-562J12.1, AF121897.4, CCT4P1, CH17-39B16.1, RP11-335L23.2, RP11-813B8.1, SERTM1, OR7E83P, SEMA3E, SLC22A13, OR1E3, ITM2BP1, CYP11B1, KNG1, RP11-588H23.5, GOLGA5, OR4K14, AKAP5, KRT8P23, RP11-690D19.4, TRAJ40,
RP11-712B9.5, OR10AB1P, RP11-293F5.8, CH17-78J1.1, CRP, PGAM1P1, RP3-419C19.3, TRAV24, LIPK, FAM151A, HNRNPDLP4, CRNN, KCNJ18, DUX4L35, TRMT6, TEX55, SVEP1, ABC12-47964100C23.1, IL21, OR9Q2, LRATD1, TBX6, LRRC71, RP5-1099C19.2, RP11-1137G4.4,
CIMAP1A, AC011043.1, RP11-580J4.1, RP11-268G12.2, ARPC3, DDX56, TRIM51FP, GPR3, SMCR8, OXER1, RBMY2EP, NR1H5P, MAP3K19, RP11-747H12.3, FANCC, RP11-65B23.3, AGGF1P9, KRT18P67, GML, RP11-775L16.1, CPSF4L, RP11-96A1.4, AP000438.4, USP24P1, MS4A12,
VN1R71P, LETM1P2, HSPD1P10, ZBTB12BP, HMGB3P7, ERBB4, RPL29P2, RP11-359I18.1, ERVV-2, RP1-139D8.6, CKAP4, CAMK2D, NOC2LP2, RPS7P9, USP9YP10, SLC27A4, RP11-325K19.6, ZNF385D, ENDOD1, GUSBP8, TRIM51CP, MTCO2P17, OR7A10, AC087392.1, RP11-386I14.2,
RP11-366L18.1, APBA1, C4BPA, FTLP1, AC139712.2, RP11-408E5.4, HNRNPA1P45, RP11-15B24.3, FOXP1, DCAF11, ACAD10, RPL23AP22, FGA, SCO1, RP1-142F18.2, AHCTF1, RP11-424E7.3, OR51D1, GCK, UBLCP1, PLSCR5, DEFB127, GRAMD4P8, MRPL11, OR8K5,
RP11-272P10.3, TMEM232, ARHGEF28, TRIM51DP, IP6K3, EID3, RP11-351I21.6, SMPD4P2, HCG22, RP3-403A15.1, AC073333.1, RP11-432M8.16, RAB20, RIT2, PTPRK, FBXO31, RP11-570L14.1, RP1-85D24.2, ATP11A, RP1-8B22.2, RP1-85D24.3, SH3RF2, PRR35, ABC13-47656900H15.1, AC073072.1,
B3GALNT2, ABCA9, CASR, RPS29P2, GAD2, GAPDHP27, PANX3, MTND5P29, SNRPCP8, CLYBL, RP11-606M12.1, SLC25A26, CDK17, CTSL3P, RP11-104H15.12, AC107081.1, CEP57L1, MYL6P3, GFAP, AC005255.5, RP11-10G15.4, HYAL4, CTD-2651B20.4, AGGF1P4, ZFAT,
RP11-681L4.2, STK17A, ZFRP1, RABL2B, LSM3P5, TTC13, RP1-85D24.1, RUNDC1, NKX6-1, RP11-241F15.5, RP11-109E12.4, LRFN1, ARHGAP40, NDUFS8, EPHA10, ATP6V1G1P6, RPL35AP26, KCNB2, POU5F1P7, SPTLC3, RP5-1173I20.1, ZNF408, GAPDHP55, HMGN2, CLCN6

Transcription factor: DMRT3 (doublesex and mab-3 related transcription factor 3)
